# shigella

Organism: Homo sapiens
Source: Harmonizome dataset GeneRIF Biological Term Annotations
Set type: biological term
Association: gene-biological term associations from literature-supported statements describing functions of genes
Measurement: association by literature curation

Genes (32):
RHOA UBC MUC2 VCL SPTAN1 IL1B CXCL8 SPN UBE2N WASL EGFR MAPK1 GJB2 DOCK1 CX3CL1 CASP4 TLR2 PTPRC ELMO1 MAPK3 GADD45A ILK CD44 ITGB1 SQSTM1
DNM1L CD93 SELPLG UBE2D3 ELANE CALCOCO2 CDC42
